AT3G60580 binding targets
Arabidopsis thaliana, Plant Cistrome DAP-seq (O'Malley et al. 2016)

Family: C2H2
Product: C2H2-like zinc finger protein
GEO sample: GSM1925233
Assay: DAP-seq on native, methylated leaf genomic DNA
Peaks: 11065
Target rule: peak summit from 1,000 bp upstream to 200 bp downstream of the gene start

Genes with a peak near their start (2490):
3BETAHSD/D1, 4CL2, 4CL8, AAPT1, ABA1, ABCB11, ABCB14, ABCC13, ABCC5, ABCC7, ABCG22, ABCG3, ABCG35, ABCI13, ABCI16, ABCI21, ABF3, ABI2, ABIL1, ACA.l, ACA8, ACDO1, ACI1, ACL5, ACR4,
ACS, ACS7, ACS9, ADS1, ADS4, AG, AGAL1, AGL81, AGO5, AGP13, AGP17, AGP20, AGP4, AGP7, AHBP-1B, AIP3, ALD1, ALDH3F1, ALF4, ANK, ANK6, ANNAT4, AOC4, AP3, APC7,
APD1, APG1, APT2, APT4, APX3, APY1, AR192, ARA12, ARF1, ARFA1B, ARI13, ARO2, ARP7, ARPC4, ARR6, ArRABA1h, ASD2, ASE1, ASL1, ASPGA1, AT1G01170, AT1G01250, AT1G01305, AT1G01725, AT1G01730,
AT1G01980, AT1G02060, AT1G02070, AT1G02074, AT1G03100, AT1G03103, AT1G03340, AT1G03440, AT1G03520, AT1G03670, AT1G04171, AT1G04320, AT1G04680, AT1G04720, AT1G04778, AT1G05430, AT1G05450, AT1G05720, AT1G06380, AT1G06510, AT1G06580, AT1G07100, AT1G07220, AT1G07330, AT1G07380,
AT1G07820, AT1G08125, AT1G08165, AT1G08710, AT1G08790, AT1G08950, AT1G09190, AT1G09390, AT1G09640, AT1G09750, AT1G10100, AT1G10586, AT1G10588, AT1G10640, AT1G10820, AT1G11125, AT1G11175, AT1G11390, AT1G11410, AT1G11470, AT1G11480, AT1G11620, AT1G11630, AT1G11640, AT1G11710,
AT1G11730, AT1G11960, AT1G11970, AT1G12020, AT1G12663, AT1G12990, AT1G13630, AT1G13635, AT1G13670, AT1G13920, AT1G13930, AT1G14010, AT1G14020, AT1G14160, AT1G14270, AT1G14455, AT1G14686, AT1G14688, AT1G14890, AT1G15120, AT1G15125, AT1G15200, AT1G15230, AT1G15250, AT1G15260,
AT1G15270, AT1G15370, AT1G15490, AT1G15650, AT1G15757, AT1G15760, AT1G15770, AT1G15840, AT1G15885, AT1G16025, AT1G16100, AT1G16320, AT1G16650, AT1G17350, AT1G17500, AT1G17610, AT1G18486, AT1G18490, AT1G18660, AT1G18680, AT1G18810, AT1G18820, AT1G18871, AT1G19390, AT1G19470,
AT1G19485, AT1G19690, AT1G19960, AT1G20150, AT1G20170, AT1G20180, AT1G20220, AT1G20550, AT1G20570, AT1G20580, AT1G20730, AT1G21420, AT1G21510, AT1G21520, AT1G21530, AT1G21550, AT1G21560, AT1G21670, AT1G22060, AT1G22080, AT1G22170, AT1G22420, AT1G22430, AT1G22510, AT1G22570,
AT1G23000, AT1G23180, AT1G23230, AT1G23830, AT1G23910, AT1G23980, AT1G24060, AT1G24148, AT1G24159, AT1G24160, AT1G24210, AT1G24530, AT1G25320, AT1G25420, AT1G25422, AT1G25570, AT1G26100, AT1G26180, AT1G26350, AT1G26520, AT1G26530, AT1G26640, AT1G26660, AT1G27290, AT1G27385,
AT1G27400, AT1G27670, AT1G28040, AT1G28160, AT1G29025, AT1G29040, AT1G29220, AT1G29460, AT1G29465, AT1G29490, AT1G29500, AT1G29670, AT1G29740, AT1G29780, AT1G29800, AT1G29850, AT1G29950, AT1G29951, AT1G29952, AT1G30016, AT1G30280, AT1G30455, AT1G30600, AT1G30670, AT1G30750,
AT1G31163, AT1G31250, AT1G31370, AT1G31410, AT1G31760, AT1G31935, AT1G32030, AT1G32375, AT1G32730, AT1G32810, AT1G32910, AT1G33270, AT1G33420, AT1G33500, AT1G33530, AT1G33600, AT1G33760, AT1G33811, AT1G33870, AT1G34030, AT1G34050, AT1G34510, AT1G34580, AT1G35180, AT1G35181,
AT1G35420, AT1G35560, AT1G43005, AT1G43680, AT1G44760, AT1G44941, AT1G47280, AT1G47810, AT1G48360, AT1G48390, AT1G48870, AT1G49210, AT1G49220, AT1G49250, AT1G49475, AT1G49640, AT1G49750, AT1G49900, AT1G49975, AT1G50290, AT1G50570, AT1G50670, AT1G50750, AT1G50790, AT1G51030,
AT1G51040, AT1G51290, AT1G51520, AT1G51538, AT1G51730, AT1G51790, AT1G51970, AT1G52070, AT1G52180, AT1G52315, AT1G52855, AT1G52930, AT1G53120, AT1G53220, AT1G53233, AT1G53345, AT1G53410, AT1G53450, AT1G53541, AT1G53543, AT1G53560, AT1G53645, AT1G53785, AT1G54200, AT1G54380,
AT1G54385, AT1G54450, AT1G54500, AT1G54790, AT1G55030, AT1G55045, AT1G55207, AT1G55675, AT1G55820, AT1G55830, AT1G56040, AT1G56045, AT1G56120, AT1G56150, AT1G56310, AT1G56345, AT1G56670, AT1G57550, AT1G58060, AT1G58070, AT1G59675, AT1G59910, AT1G59970, AT1G60060, AT1G60095,
AT1G60830, AT1G60840, AT1G60910, AT1G61165, AT1G61255, AT1G61310, AT1G61320, AT1G62045, AT1G62120, AT1G62320, AT1G62333, AT1G62421, AT1G62680, AT1G62920, AT1G63070, AT1G63105, AT1G63140, AT1G63310, AT1G63570, AT1G63980, AT1G64450, AT1G64561, AT1G64700, AT1G64910, AT1G65070,
AT1G65295, AT1G65500, AT1G65830, AT1G66235, AT1G66420, AT1G66460, AT1G67148, AT1G67350, AT1G67360, AT1G67540, AT1G67600, AT1G67700, AT1G68030, AT1G68040, AT1G68070, AT1G68080, AT1G68220, AT1G68250, AT1G68410, AT1G68420, AT1G68650, AT1G68872, AT1G68930, AT1G68935, AT1G68940,
AT1G68960, AT1G68970, AT1G68980, AT1G69350, AT1G69480, AT1G69523, AT1G70100, AT1G70360, AT1G70810, AT1G70949, AT1G71070, AT1G71170, AT1G71280, AT1G71695, AT1G71700, AT1G72080, AT1G72090, AT1G72175, AT1G72250, AT1G72460, AT1G72490, AT1G73160, AT1G73320, AT1G73580, AT1G73650,
AT1G73740, AT1G73760, AT1G73770, AT1G74070, AT1G74860, AT1G74910, AT1G75360, AT1G75510, AT1G75720, AT1G76190, AT1G76270, AT1G76530, AT1G76840, AT1G76970, AT1G77200, AT1G77340, AT1G77350, AT1G77600, AT1G77746, AT1G77880, AT1G77910, AT1G77932, At1g78690p, AT1G78750, AT1G79030,
AT1G79075, AT1G79470, AT1G79540, AT1G79740, AT1G80040, AT1G80120, AT1G80200, AT1G80290, AT1G80500, AT1G80520, AT1G80780, AT2G01023, AT2G01160, AT2G01210, AT2G01220, AT2G01900, AT2G02590, AT2G02660, AT2G02890, AT2G02900, AT2G03420, AT2G03780, AT2G03790, AT2G04495, AT2G04650,
AT2G04800, AT2G04810, AT2G04850, AT2G04852, AT2G04860, AT2G05400, AT2G05420, AT2G05530, AT2G05765, AT2G07213, AT2G07521, AT2G08986, AT2G10940, AT2G11620, AT2G13273, AT2G14115, AT2G14635, AT2G14700, AT2G14810, AT2G15220, AT2G15240, AT2G15280, AT2G15780, AT2G15860, AT2G15930,
AT2G16005, AT2G16230, AT2G16240, AT2G16340, AT2G16520, AT2G16594, AT2G16595, AT2G17043, AT2G17190, AT2G17340, AT2G17442, AT2G17630, AT2G17705, AT2G17723, AT2G17810, AT2G17845, AT2G17972, AT2G18245, AT2G18400, AT2G18530, AT2G18770, AT2G18860, AT2G18900, AT2G18910, AT2G19146,
AT2G19270, AT2G19300, AT2G19350, AT2G19360, AT2G19410, AT2G19540, AT2G19850, AT2G19893, AT2G19910, AT2G20350, AT2G20453, AT2G20500, AT2G20710, AT2G20720, AT2G20760, AT2G20835, AT2G20921, AT2G21220, AT2G21260, AT2G21290, AT2G21350, AT2G21480, AT2G21560, AT2G21810, AT2G21990,
AT2G22080, AT2G22320, AT2G22510, AT2G22880, AT2G22890, AT2G22905, AT2G23820, AT2G23830, AT2G23945, AT2G24250, AT2G24300, AT2G24320, AT2G24395, AT2G24592, AT2G24690, AT2G24692, AT2G24960, AT2G25169, AT2G25690, AT2G25735, AT2G25737, AT2G25740, AT2G25780, AT2G25790, AT2G26680,
AT2G26920, AT2G27229, AT2G27285, AT2G27315, AT2G27340, AT2G27670, AT2G27830, AT2G28040, AT2G28120, AT2G28270, AT2G28570, AT2G28625, AT2G28660, AT2G29320, AT2G29520, AT2G29810, AT2G29920, AT2G30190, AT2G30430, AT2G30505, AT2G30840, AT2G30850, AT2G30942, AT2G30990, AT2G31100,
AT2G31335, AT2G31725, AT2G31820, AT2G31920, AT2G31930, AT2G32360, AT2G32500, AT2G33300, AT2G33360, AT2G33440, AT2G33730, AT2G34030, AT2G34040, AT2G34150, AT2G34315, AT2G34370, AT2G34510, AT2G34810, AT2G34820, AT2G34950, AT2G35120, AT2G35280, AT2G35310, AT2G35430, AT2G35738,
AT2G35744, AT2G35747, AT2G35750, AT2G35830, AT2G35850, AT2G35920, AT2G35945, AT2G36145, AT2G36500, AT2G36810, AT2G36815, AT2G36916, AT2G36920, AT2G37020, AT2G37030, AT2G37050, AT2G37100, AT2G37130, AT2G37140, AT2G37190, AT2G37220, AT2G37420, AT2G37470, AT2G37650, AT2G37800,
AT2G37810, AT2G37820, AT2G37960, AT2G38070, AT2G38500, AT2G38580, AT2G38590, AT2G38600, AT2G38680, AT2G38900, AT2G38920, AT2G38995, AT2G39110, AT2G39440, AT2G39490, AT2G39540, AT2G40200, AT2G40240, AT2G40510, AT2G41080, AT2G41082, AT2G41090, AT2G41390, AT2G41415, AT2G41451,
AT2G41480, AT2G41835, AT2G41840, AT2G42130, AT2G42220, AT2G42247, AT2G42320, AT2G42560, AT2G42780, AT2G43160, AT2G43180, AT2G43261, AT2G43445, AT2G43600, AT2G43640, AT2G43720, AT2G43745, AT2G43880, AT2G44130, AT2G44260, AT2G44420, AT2G44578, AT2G44995, AT2G45030, AT2G45380,
AT2G45390, AT2G45620, AT2G46100, AT2G46375, AT2G46420, AT2G46670, AT2G46910, AT2G47100, AT2G47320, AT2G47960, AT3G01322, AT3G01410, AT3G02065, AT3G02100, AT3G02120, AT3G02490, AT3G02555, AT3G02590, AT3G02770, AT3G02910, AT3G02960, AT3G03020, AT3G03170, AT3G03330, AT3G03430,
AT3G03730, AT3G03826, AT3G04150, AT3G04170, AT3G04490, AT3G04820, AT3G04900, AT3G04903, AT3G04920, AT3G04980, AT3G05080, AT3G05410, AT3G05510, AT3G05741, AT3G05746, AT3G05900, AT3G06090, AT3G06270, AT3G06280, AT3G06335, AT3G06340, AT3G06600, AT3G06870, AT3G07030, AT3G07210,
AT3G07350, AT3G07450, AT3G07580, AT3G07670, AT3G07690, AT3G08020, AT3G08570, AT3G08610, AT3G08620, AT3G08630, AT3G08780, AT3G08980, AT3G09000, AT3G09032, AT3G09035, AT3G09190, AT3G09200, AT3G09595, AT3G09760, AT3G09863, AT3G09990, AT3G10015, AT3G10180, AT3G10190, AT3G10530,
AT3G10540, AT3G10760, AT3G10815, AT3G10820, AT3G10860, AT3G10990, AT3G11000, AT3G11110, AT3G11180, AT3G11325, AT3G11385, AT3G11420, AT3G11510, AT3G11591, AT3G11620, AT3G11870, AT3G12020, AT3G12545, AT3G12850, AT3G13030, AT3G13190, AT3G13210, AT3G13686, AT3G13930, AT3G14160,
AT3G14170, AT3G14250, AT3G14260, AT3G14320, AT3G14710, AT3G14860, AT3G14870, AT3G15010, AT3G15358, AT3G15534, AT3G15604, AT3G15610, AT3G15670, AT3G15690, AT3G15780, AT3G16670, AT3G16712, AT3G17060, AT3G17130, AT3G17280, AT3G17900, AT3G17998, AT3G18240, AT3G18700, AT3G18760,
AT3G18773, AT3G18815, AT3G18930, AT3G19000, AT3G19200, AT3G19500, AT3G19540, AT3G19620, AT3G19650, AT3G19870, AT3G19990, AT3G20180, AT3G20270, AT3G20390, AT3G20790, AT3G20850, AT3G20900, AT3G21290, AT3G21351, AT3G21360, AT3G21530, AT3G21660, AT3G21755, AT3G22050, AT3G22072,
AT3G22160, AT3G22410, AT3G22430, AT3G22450, AT3G22470, AT3G22550, AT3G22850, AT3G23350, AT3G23450, AT3G23540, AT3G23690, AT3G23750, AT3G23850, AT3G23930, AT3G24240, AT3G24330, AT3G24600, AT3G24750, AT3G24850, AT3G25120, AT3G25130, AT3G25190, AT3G25290, AT3G25510, AT3G26040,
AT3G26070, AT3G26085, AT3G26147, AT3G26235, AT3G26630, AT3G26770, AT3G26920, AT3G26960, AT3G27027, AT3G27040, AT3G27120, AT3G27240, AT3G27270, AT3G27360, AT3G27470, AT3G27845, AT3G27870, AT3G27930, AT3G28040, AT3G28140, AT3G28170, AT3G28460, AT3G28650, AT3G28780, AT3G28830,
AT3G29185, AT3G29195, AT3G29300, AT3G29330, AT3G30247, AT3G30460, AT3G30705, AT3G32180, AT3G43400, AT3G43590, AT3G43829, AT3G44630, AT3G44700, AT3G44740, AT3G44765, AT3G44830, AT3G44940, AT3G45040, AT3G45200, AT3G45285, AT3G45420, AT3G45530, AT3G45760, AT3G45851, AT3G45935,
AT3G45965, AT3G46490, AT3G46540, AT3G46650, AT3G46810, AT3G46875, AT3G47170, AT3G48060, AT3G48070, AT3G48450, AT3G48860, AT3G48900, AT3G49051, AT3G49270, AT3G49300, AT3G49551, AT3G49601, AT3G49650, AT3G50010, AT3G50170, AT3G50210, AT3G50350, AT3G50373, AT3G50380, AT3G50430,
AT3G50850, AT3G51075, AT3G51280, AT3G51510, AT3G51670, AT3G52170, AT3G52490, AT3G52500, AT3G52530, AT3G52535, AT3G52830, AT3G52870, AT3G53170, AT3G53470, AT3G53850, AT3G53860, AT3G53890, AT3G53980, AT3G54000, AT3G54080, AT3G54390, AT3G54630, AT3G54760, AT3G54830, AT3G55140,
AT3G55180, AT3G55252, AT3G55490, AT3G56420, AT3G56730, AT3G56880, AT3G57340, AT3G57420, AT3G57640, AT3G57780, AT3G57830, AT3G57970, AT3G58020, AT3G58330, AT3G58360, AT3G58420, AT3G58430, AT3G58700, AT3G58877, AT3G59310, AT3G59320, AT3G59330, AT3G59490, AT3G59730, AT3G59765,
AT3G60440, AT3G60510, AT3G60650, AT3G60670, AT3G60700, AT3G60750, AT3G60760, AT3G61090, AT3G61118, AT3G61260, AT3G61270, AT3G61400, AT3G61750, AT3G61755, AT3G61947, AT3G61950, AT3G62360, AT3G62370, AT3G62528, AT3G62580, AT3G62860, AT3G62930, AT3G63040, AT3G63320, AT3G63450,
AT4G00530, AT4G00590, AT4G01210, AT4G01245, AT4G01270, AT4G01280, AT4G01355, AT4G01400, AT4G01410, AT4G01897, AT4G01930, AT4G02300, AT4G02715, AT4G03020, AT4G03115, AT4G03120, AT4G03165, AT4G03170, AT4G03420, AT4G03490, AT4G03500, AT4G03590, AT4G03827, AT4G04630, AT4G04730,
AT4G04750, AT4G08267, AT4G08780, AT4G08910, AT4G08960, AT4G09120, AT4G09660, AT4G09940, AT4G09965, AT4G10000, AT4G10420, AT4G10450, AT4G10470, AT4G10520, AT4G10600, AT4G11180, AT4G11190, AT4G11210, AT4G11580, AT4G11590, AT4G12340, AT4G12731, AT4G12735, AT4G12870, AT4G12890,
AT4G12990, AT4G13130, AT4G13540, AT4G13630, AT4G13710, AT4G14301, AT4G14350, AT4G14480, AT4G14520, AT4G14746, AT4G15000, AT4G15020, AT4G15075, AT4G15150, AT4G15160, AT4G15820, AT4G15940, AT4G16140, AT4G16230, AT4G16270, AT4G16442, AT4G16465, AT4G16550, AT4G16680, AT4G16710,
AT4G16720, AT4G16930, AT4G17453, AT4G17700, AT4G17740, AT4G17790, AT4G17998, AT4G18000, AT4G18060, AT4G18070, AT4G18320, AT4G18490, AT4G18680, AT4G18810, AT4G18815, AT4G18970, AT4G19090, AT4G19095, AT4G19250, AT4G19360, AT4G19440, AT4G19470, AT4G19480, AT4G19580, AT4G19880,
AT4G19890, AT4G20000, AT4G20190, AT4G20200, AT4G20350, AT4G20362, AT4G20820, AT4G21260, AT4G21450, AT4G21620, AT4G21630, AT4G21640, AT4G21650, AT4G21950, AT4G22212, AT4G22214, AT4G22265, AT4G22370, AT4G22380, AT4G22753, AT4G22754, AT4G22760, AT4G22800, AT4G22810, AT4G22940,
AT4G23030, AT4G23493, AT4G23515, AT4G23720, AT4G23870, AT4G24160, AT4G24320, AT4G24410, AT4G24590, AT4G24710, AT4G25730, AT4G26180, AT4G26220, AT4G26450, AT4G26485, AT4G26542, AT4G26555, AT4G26670, AT4G26701, AT4G26770, AT4G26790, AT4G27395, AT4G27560, AT4G27590, AT4G27840,
AT4G27870, AT4G27900, AT4G28010, AT4G28060, AT4G28100, AT4G28160, AT4G28240, AT4G28260, AT4G28300, AT4G28330, AT4G28340, AT4G28380, AT4G28440, AT4G28450, AT4G28460, AT4G28650, AT4G28706, AT4G28811, AT4G28890, AT4G29020, AT4G29033, AT4G29035, AT4G29360, AT4G29400, AT4G29420,
AT4G29560, AT4G29570, AT4G29590, AT4G29600, AT4G29630, AT4G29640, AT4G29680, AT4G29920, AT4G29970, AT4G30170, AT4G31100, AT4G31320, AT4G31330, AT4G31640, AT4G31650, AT4G31660, AT4G31985, AT4G32000, AT4G32270, AT4G32390, AT4G32470, AT4G32580, AT4G32590, AT4G32605, AT4G32800,
AT4G32910, AT4G33370, AT4G33380, AT4G33400, AT4G33480, AT4G33590, AT4G33625, AT4G33770, AT4G33890, AT4G34975, AT4G35150, AT4G35240, AT4G35263, AT4G35380, AT4G35720, AT4G35820, AT4G36032, AT4G36050, AT4G36190, AT4G36270, AT4G36980, AT4G37090, AT4G37445, AT4G37530, AT4G38010,
AT4G38200, AT4G38405, AT4G38410, AT4G38540, AT4G39600, AT4G39690, AT4G39795, AT4G39840, AT5G01015, AT5G01075, AT5G01130, AT5G01160, AT5G01570, AT5G01860, AT5G01870, AT5G02210, AT5G02460, AT5G02580, AT5G02850, AT5G02870, AT5G02890, AT5G03700, AT5G03745, AT5G03750, AT5G04010,
AT5G04270, AT5G04690, AT5G04760, AT5G04920, AT5G05050, AT5G05060, AT5G05100, AT5G05113, AT5G05120, AT5G05200, AT5G05320, AT5G05960, AT5G06110, AT5G06165, AT5G06190, AT5G06430, AT5G06490, AT5G06540, AT5G06570, AT5G06790, AT5G06865, AT5G06940, AT5G07160, AT5G07340, AT5G07571,
AT5G07670, AT5G07860, AT5G08340, AT5G08391, AT5G08400, AT5G08440, AT5G08720, AT5G09280, AT5G09290, AT5G09443, AT5G09450, AT5G09630, AT5G09780, AT5G09820, AT5G09840, AT5G09890, AT5G10210, AT5G10310, AT5G10420, AT5G10525, AT5G10740, AT5G10745, AT5G10920, AT5G10970, AT5G11280,
AT5G11290, AT5G11360, AT5G11370, AT5G11500, AT5G12000, AT5G12150, AT5G12350, AT5G12920, AT5G12940, AT5G12970, AT5G13260, AT5G13470, AT5G13720, AT5G13770, AT5G13917, AT5G14090, AT5G14600, AT5G14690, AT5G14850, AT5G14860, AT5G14940, AT5G14980, AT5G15008, AT5G15480, AT5G15520,
AT5G15660, AT5G16250, AT5G16300, AT5G16380, AT5G16430, AT5G16520, AT5G17130, AT5G17350, AT5G17610, AT5G17760, AT5G17795, AT5G18090, AT5G18370, AT5G18430, AT5G18590, AT5G18700, AT5G18730, AT5G18800, AT5G19050, AT5G19095, AT5G19151, AT5G19221, AT5G19390, AT5G19510, AT5G19540,
AT5G19890, AT5G19920, AT5G19960, AT5G20120, AT5G20160, AT5G20165, AT5G20170, AT5G20181, AT5G20670, AT5G20700, AT5G21378, AT5G22170, AT5G22430, AT5G22530, AT5G23170, AT5G23410, AT5G23510, AT5G23700, AT5G23760, AT5G23900, AT5G23903, AT5G23970, AT5G23989, AT5G24170, AT5G24180,
AT5G24313, AT5G24370, AT5G24390, AT5G24480, AT5G24490, AT5G24940, AT5G25070, AT5G25450, AT5G25475, AT5G25640, AT5G26190, AT5G26200, AT5G26300, AT5G26330, AT5G26600, AT5G26630, AT5G26670, AT5G26710, AT5G26731, AT5G26960, AT5G26990, AT5G27460, AT5G27560, AT5G28050, AT5G28160,
AT5G28491, AT5G33370, AT5G33393, AT5G35050, AT5G35450, AT5G35526, AT5G35660, AT5G35950, AT5G36925, AT5G36930, AT5G37140, AT5G37150, AT5G37220, AT5G37240, AT5G37460, AT5G37478, AT5G38050, AT5G38060, AT5G38370, AT5G38440, AT5G38640, AT5G38720, AT5G38895, AT5G39010, AT5G39330,
AT5G39410, AT5G39450, AT5G39730, AT5G39940, AT5G40910, AT5G41109, AT5G41614, AT5G41685, AT5G41900, AT5G42092, AT5G43020, AT5G43640, AT5G43745, AT5G44090, AT5G44450, AT5G44705, AT5G44710, AT5G44720, AT5G45180, AT5G45230, AT5G45320, AT5G45470, AT5G45475, AT5G45500, AT5G45530,
AT5G45540, AT5G45720, AT5G45730, AT5G45775, AT5G46160, AT5G46450, AT5G46770, AT5G46980, AT5G47180, AT5G47260, AT5G47570, AT5G47610, AT5G47800, AT5G48220, AT5G48340, AT5G48420, AT5G48465, AT5G48470, AT5G48500, AT5G48570, AT5G48575, AT5G48710, AT5G48900, AT5G49000, AT5G49015,
AT5G49100, AT5G49110, AT5G49260, AT5G49334, AT5G49430, AT5G49435, AT5G49760, AT5G49900, AT5G49990, AT5G50410, AT5G50940, AT5G50995, AT5G51080, AT5G51360, AT5G51830, AT5G51840, AT5G52070, AT5G52330, AT5G52540, AT5G52547, AT5G52760, AT5G52930, AT5G52940, AT5G52950, AT5G52965,
AT5G53110, AT5G53144, AT5G53240, AT5G53410, AT5G53730, AT5G53770, AT5G54067, AT5G54148, AT5G54400, AT5G54460, AT5G54531, AT5G54760, AT5G54850, AT5G55010, AT5G55045, AT5G55055, AT5G55056, AT5G55060, AT5G55330, AT5G55460, AT5G55530, AT5G55830, AT5G55950, AT5G56040, AT5G56100,
AT5G56480, AT5G56530, AT5G56560, AT5G56810, AT5G56850, AT5G57100, AT5G57250, AT5G57290, AT5G57330, AT5G57570, AT5G57650, AT5G57655, AT5G57730, AT5G57747, AT5G57970, AT5G58110, AT5G58740, AT5G58750, AT5G58790, AT5G58900, AT5G59000, AT5G59020, AT5G59170, AT5G59260, AT5G59330,
AT5G59460, AT5G59613, AT5G59616, AT5G59650, AT5G60140, AT5G60310, AT5G60400, AT5G60670, AT5G60680, AT5G60820, AT5G60980, AT5G61228, AT5G61300, AT5G61390, AT5G61400, AT5G61495, AT5G61750, AT5G61880, AT5G62030, AT5G62210, AT5G62350, AT5G62720, AT5G62900, AT5G62930, AT5G62970,
AT5G62998, AT5G63010, AT5G63040, AT5G63060, AT5G63065, AT5G63180, AT5G63230, AT5G63270, AT5G63280, AT5G63410, AT5G63700, AT5G64120, AT5G64170, AT5G64460, AT5G64850, AT5G64950, AT5G65030, AT5G65615, AT5G65687, AT5G66052, AT5G66180, AT5G66390, AT5G66470, AT5G66490, AT5G66790,
AT5G66940, AT5G67150, AT5G67265, AT5G67455, AT5G67540, ATB' BETA, ATCHX13, ATDUF1, ATH1, ATI1, ATL2, ATLP-1, ATMRK1, ATMS1, ATP3, ATPMEPCRC, ATPMEPCRD, ATRER1C1, ATSRL1, ATSYTF, ATWHY2, ATZW10, B120, BAG4, BAM1,
BAN, BBM, BBX14, BBX17, BCA5, BCCP2, BCP1, BEE3, BES1, BFN1, BGAL3, BGLU14, BGLU18, BGLU28, BGLU31, BGLU33, BIA1, BIM1, BIM3, BKI1, BLH6, BLH8, BLT, BNS, BPM5,
BR6OX2, BRCC36A, BRI1, BRL1, BRX, BZS1, C/VIF1, CA2, CAD1, CAM4, CAM6, CARB, CaS, CASP2, CASP4, CASP5, CAX1, CAX11, CB5-A, CBF1, CCB1, CCT, CCX4, CDPK6, CDS4,
CEL5, CENP-C, CESA4, CGLD27, CHB3, CHR23, CHR34, CHX19, CHX23, CIP7, CIPK1, CIPK20, CIPK26, CKX1, CLE19, CLE25, CLE4, CLE45, CLE7, CLT1, CLV1, CML43, CMT2, CNGC17, CNI1,
CO, COR15B, CP29, cpHsc70-2, CPK9, CPN60A, CPR1, cPT6, CRF11, CRF7, CRK12, CRK40, CRK5, CRK6, CRLK1, CRP4, CRR41, CRR42, CSA1, CSDP1, CSLA11, CSLB02, CSLC5, CSLD4, CSLE1,
CSLG2, CSTF77, CTF2A, CTF7, CuAO1, CUTA, cwINV6, CYC1BAT, CYCA1;1, cycp3;1, CYCT1;4, CYP59, CYP702A1, CYP705A19, CYP705A28, CYP705A30, CYP705A6, CYP705A9, CYP706A3, CYP711A1, CYP714A2, CYP71A15, CYP71A18, CYP71A21, CYP71B17,
CYP71B29, CYP71B4, CYP71B6, CYP72A7, CYP76C3, CYP77B1, CYP79A3P, CYP79C1, CYP81D7, CYP82G1, CYP96A5, CYSC1, CYTC-1, D6PKL2, DAR4, DBE1, DEP, DET1, DEX1, DGAT2, DGK1, DI19, DIR1, DIS1, DIS2,
DL1C, DPB2, DREB2A, DRH1, DRIP2, DSPTP1, DUF2, DUR3, E2F1, EC1.1, EDE1, EEL, EID1, EIF3G1, EIF4A-2, EIF4A1, ELF4-L4, ELF5, ELIP1, ELO3, ELP1, EMB1006, emb1273, emb1381, emb2076,
emb2204, emb2458, EMB2769, EMB3103, EMB3113, EMB3135, EMB506, ENODL14, ENODL19, EPR1, ERD15, ERD7, ERF2, ERL1, ERS2, ETP1, ETP2, EX1, EXL4, EXL6, EXO70C2, EXPA2, EXPB2, EXT-like, FBA1,
FBL17, FEY, FEZ, FKBP15-2, FKF1, FLA13, FLP, FLS2, FOP1, FRO6, FRS8, FSD3, FTSH12, FUS9, FUT5, FUT6, G-TMT, GA1, GAE1, GAI, GAMMA-TIP, GAMT1, GAPB, GAPC1, GASA6,
GATA11, GATA20, GATL4, GAUT15, GAUT9, GDU2, GGPS6, GH9A3, GID1A, GILT, GLB1, GLR2.3, GLR2.6, GLYI8, GONST3, GPCR, GPDHC1, GRI, GRP4, GRP9, GRX4, GS1, GSTF11, GSTF12, GSTF5,
GSTF7, GSTU20, GSTU22, GSTU24, GulLO4, GUS2, HAOX2, HAT1, HB22, HB30, HB32, HB33, HCA2, HCAR, HCF173, HDA6, HDK, HEB1, HEME1, HIPL2, HIPP27, HIT3, HK5, HKT1, HMG,
HMGB5, HPR, HRD, HSD5, HSF1, HSF3, HSFA6A, HSL2, HSP81-2, HTA12, HTB4, HTB9, HVA22C, HVA22J, HVT1, HXK3, HYR1, IAA13, IAA15, IAA6, IBH1, IDA, IDD11, IDD12, IDH-VI,
IDH1, ILP1, IMD3, IPK2a, IPT6, IPT7, IQD1, IQD14, IRT3, IRX12, IRX9-L, ITPK4, J8, JAZ10, JMJ14, JP630, KAC1, KAO2, KCS13, KCS19, KCS21, KCS3, KCS7, KIN10, KNAT6,
LAC1, LAC13, LAC3, LAP2, LAP3, LARP1c, LARP6a, LARP6b, LATE, LAX1, LAX2, LBD14, LBD26, LBD27, LBD31, LCR44, LCR63, LCR69, LCR76, LDOX, LECRKA4.3, LEW1, LGT5, LHT7, LLG2,
LOJ, LPA1, LPA2, LPA66, LSH1, LSH4, LSH7, LTP3, LTPG1, LUH, LUL4, LUT2, LYM1, MAN7, MAP3KA, MAP70-2, MAPKKK16, MAPKKK9, MBD11, MC1, MCM9, MCT2, MDO1, MEE23, MEE26,
MEE44, MEE5, MEE51, MEE53, MEE8, MEF20, MEKK1, MEMB11, MES14, MES6, MES7, Mfl1, MGDC, MIR157d, MIR166f, MIR169b, MIR169c, MIR172a, MIR319c, MIR391, MIR393a, MIR395d, MIR396b, MIR397a, MIR398a,
MIR399c, MIR407, MIR416, MIR447c, MIR781a, MIR837, MIR839, MIR844, MIR850, MIR862, MIR863, MIR864, MIZ1, MKK6, MLP168, MLP34, MOL1, MOP10, MORF1, MOS2, MOT2, MPK2, MPK20, MRD1, MSH1,
MSI2, MSRB7, mtACP2, MTHFR1, MTPA2, MUB1, MUM2, MVD1, MYB108, MYB112, MYB16, MYB2, MYB27, MYB30, MYB4, MYB45, MYB63, MYB66, MYB67, NAC011, NAC014, NAC024, NAC057, NAC073, NAC084,
NAI1, NAKR3, NAP1;4, NAXT1, NCRK, NDB3, NdhN, NdhU, NDT2, NF-YA10, NF-YA4, NF-YA8, NF-YC4, NFS1, NHD1, NHL1, NHL2, NIC2, NIP4;2, NOA1, NPGR1, NPL41, NPY2, NRP1, NRPB10,
NRPB9B, NRPD2B, NRPE5, NRT1.9, NSI, NST-K1, NTRC, NUDT17, NUDT22, NUFIP, OBP4, OCP3, OFP1, OFP9, OLEO3, OLEO4, OPT1, ORC5, ORP4A, OSB4, OSM34, OTP70, OTP80, OZF2, P58IPK,
PAB1, PAB3, PAB4, PAD2, PAE2, PAH2, PAI2, PAM68, PAP1, PAP17, PAP22, PAP29, PAP9, PAPS3, PBF1, PBRP, PDCB3, PDF1.3, PDIL1-4, PDIL1-5, PDIL2-2, PDLP2, PEL3, PEP, PERK6,
PGGT-I, PGM, PGR5-LIKE A, Phox2, PHS1, PHS2, PHT1;5, PHT3;2, PHT3;3, PHYE, PI4K GAMMA 1, PIMT2, PIP2B, PIP3, PIP5K5, PIRL5, PKL, PLA2-GAMMA, PLDGAMMA1, PM-ANT, PME3, PME38, PMEI2, PMI15, PMR6,
POLD4, PP2-B11, pPLAIIIbeta, PPT1, PPX2, PRA1.B2, PRA1.C, PRA1.G2, PRL, PRORP1, PRXQ, PSAT, PSD1, PSP, PSRP4, PTAC2, PTB1, PUCHI, PUM12, PUP15, PUX5, PWD, PYD4, PYRD, QWRF3,
RAB18, RAB7B, RABA1i, RABA5d, RABG3B, RABG3c, RABH1a, RAD52-2, RAD9, RALFL21, RALFL25, RALFL32, RAN1, RanBPM, RANGAP2, RAS1, RBK2, RBL, RBL12, RBR1, RCI3, RecQl3, REF4, RFC1, RH20,
RH36, RHD6, RHS16, RIC4, RIE1, RIK, RIN4, RIP2, RIP4, RKD4, RL2, RLP13, RLP21, RLP24, RLP30, ROC2, ROP1, ROPGEF11, ROPGEF14, ROT3, RP1, RPE, RPL12-C, RPL18, RPL34,
RPP13, rps15ae, RPS2, RPS28, RPT2, RR12, RTFL1, RTFL2, RTFL3, RUG3, RWA2, SAC3C, SAD2, SAH7, SAR3, SAUR29, SAY1, SBH2, SBP2, SBT1.3, SCI1, SCL13, SCL30, SCPL19, scpl20,
SCPL27, scpl41, SCPL51, SCRL13, SCRL16, SCRL22, SEC5A, SEN1, SERAT1;1, SERAT2;1, SETH3, SGB1, SGF29a, SGT1B, SHH1, SHI, SIP4, SK41, sks15, sks16, sks8, SKU5, SLAH1, SMB, SMT1,
SMZ, SNC4, SOT16, SOT7, SP1L5, SPP, SPR1, SPS2F, SQP1, SR1, SR30, SRF5, SRF8, SRT2, ST4B, STL2P, STN7, STP4, STT3B, STZ, SUC9, SULA, SULTR3;5, SWC2, SWP,
SYP72, TAPX, TASIR-ARF, TBL1, TBL28, TBL30, TBL31, TBL33, TBL43, TCP24, TCTP, TED7, TET14, TET2, TFL2, THA1, THI2.2, TIC110, Tic32-IVa, TIM17-2, TIM50, TIP1, TIP2;3, TIR1, TL29,
TLL1, TLP1, TLP6, TLP9, TMK1, TOE2, TOM20-1, TOM20-2, TOM40, TON1A, TOP6B, TOPII, TOPP9, TPK4, TPL, TPPI, TPR16, TPS02, TPS1, TPS10, TRFL8, TRM20, TRM24, TRM5, TTG2,
TTL3, TWD1, TYRDC, U1A, U2.2, U2.7, U6acat, UAP56a, UBA2A, UBC12, UBC4, UBC5, UBP1B, UBP4, UCC1, UCH2, UCH3, UGT71C3, UGT72E2, UGT73B4, UGT76D1, UGT78D1, UGT78D3, UMAMIT11, UMAMIT16-psi,
UMAMIT23, UMAMIT31, UMAMIT6, UND, UNE14, UNE7, UPF3, URED, URO, UTR5, VAG2, VAMP713, VAMP727, VEL2, VFB2, VHA-A, VIIIB, VIK, VIM1, VIN3, VPS26B, VPS35A, VPS54, VRN1, VTI1B,
WAG2, WAK1, WAK4, WDL1, WDR5b, WIH2, WIN2, WIP2, WIP4, WOX11, WRKY24, WRKY30, WRKY50, WRKY58, WRKY66, WRKY68, WRKY71, WRKY9, XBAT32, XBAT35, XBCP3, XCP1, XDH2, XPL1, XRCC3,
XRN4, XTH31, XTH6, XW6, Y14, YLS2, YUC11, ZAR1, ZAT6, ZF1, ZFP2, ZFP8, ZIP2, ZIP6, ZPR2
